Transcription factor: Tcf7 (transcription factor 7, T cell specific)
Organism: Mus musculus
Source: TFLink, small- and large-scale evidence (part 1 of 3)

Targets (9157):
Tbc1d22b, Lbx1, Pcgf6, Poc5, Eps15, E4f1, Stt3a, Snrnp25, Rell1, Cdk19, Ndufs7, Cd46, Pcbp1, Ahnak, Ccdc97, Rfc1, Trbj2-1, Nipsnap3b, Dus1l, Tmem43, Trappc2b, Ctsd, Slc37a3, Rabggtb, Trmt5,
Otud1, Ephb6, Tm9sf3, Asb6, Rsad1, Inpp5k, Uqcc1, Ap1s1, Pabpc1, Ybx1, Stx16, Ccdc102a, Slirp, Tm9sf1, Nab2, Trim56, Ngf, Ccdc15, Fbrsl1, Zfp286, St7l, Trmt11, Fech, Asf1b, Ttc17,
Mtf2, Adsl, Supt5, Fis1, Extl3, Pmaip1, Arl13b, Srbd1, Gemin2, Dtwd1, Wars2, Chmp6, Zyg11b, Xpo6, Gid8, Armcx4, Tecpr1, Trim35, Cdc40, Hgsnat, Gtf3c3, Sinhcaf, Atg4a, Aktip, Stard5,
Kdm4a, Cep85l, Rpa1, Ebag9, Zfp786, Etnk1, Lrrc46, Prkrip1, Ung, Mylip, Nicn1, Nampt, Swt1, Tmem39a, Ero1b, Pa2g4, Tmem106c, Xrcc5, Coq3, Ly6e, Copg1, Atp13a3, Zfand6, Fancf, Dhrs3,
Pdk2, Sugct, Patz1, Gm29609, Drc3, Zfp865, Fignl1, Pcgf2, Dffb, Triap1, Oxsm, Ddx25, B2m, Ostc, Dlg4, Ubac2, Dusp10, Cog6, Lrrc41, Ino80c, Tbck, Saal1, Itpr1, Dnm2, Pot1a,
Khk, Tulp3, Klf3, Dach1, Tyw2, Zswim8, Cdk17, Rfk, Med30, Eloa, Galr3, Tctn3, Sft2d1, Tmem38a, Adap1, Retreg3, Gm27021, Cnksr1, Acad8, Clcn3, Snrnp35, Rassf2, Nhej1, Acvrl1, Gps1,
Bop1, Cebpg, Slc33a1, Rbpms, Dus3l, Rtn4, Usp11, Tprkb, Mafb, Zfp384, Oasl2, Fnbp1, Lsr, Palb2, Pik3ca, Dnajc10, Mrps30, Birc5, Rbbp6, Scap, Dhrs13, Actn4, Tmc6, Coa7, Thap4,
Ids, Prelid3b, Ccng1, Trdv2-1, Sc5d, Fanca, Gm26566, Ctbs, Cemip2, Xpnpep3, Gm10643, Aida, Polr2l, Chuk, Arhgef10, Fez2, Mtmr2, Gata2, Klhdc1, Supt7l, Adrm1, Odad1, Sra1, Mospd2, Pi4kb,
Mllt10, Kbtbd3, Pard6a, Mrps23, Thy1, Pjvk, Dnaja2, Ap5m1, Pde4b, Ptma, Sbk1, Snrpb2, Arhgap39, Plpp5, Gpr108, Uba7, Arl4a, Nadk, Tomm6, A430033K04Rik, Exoc3, Pcnt, Cdk5, Epm2aip1, Yeats2,
Polr3h, Tle2, Oxr1, Thnsl1, Nrip1, Trmt13, Cd247, Arl8b, Ocrl, Cul2, Rida, Rnpep, Dpysl2, Mtrex, Entr1, Crocc, Sec13, Dad1, Taok2, Mthfsd, Rabac1, Pcbp3, Serinc1, Prkd2, Wdr7,
Hsf2, Por, Fam76a, Kidins220, Cdkn3, Aak1, Rbm28, Abtb2, Lonrf1, Snhg16, Etv6, Atg14, Setd5, Tpt1, Tnrc6c, Cstf3, Tuba1a, Eef1akmt1, Ubc, Tsnaxip1, Zfp248, Jpt1, Rin3, Immp1l, Mok,
Dnajb9, Adgrl2, Dnmt1, Hnrnpu, Gpcpd1, Zc3hav1, Snapc2, Derl1, Ndufaf8, Banp, Phf19, Ctso, Paqr8, Bcs1l, Fam227b, Emg1, Ndufa5, Isy1, Iqgap2, Afmid, Utp3, Isca2, Cdc6, Atp11b, Trappc11,
Utp15, Ahdc1, Cnpy2, Mettl21a, Fam185a, Cox4i1, 9430015G10Rik, Rhof, Brd4, Pdcd6ip, St8sia4, Mettl16, Prorsd1, Lcn6, Nkiras1, Atad3a, Dbil5, Enox2, Coro6, Ly6i, Ap4b1, Zc3h13, Lman2l, Cbarp, Mark2,
Wdr38, Hivep3, Primpol, Lias, Spata1, Mfng, N4bp3, Naa10, Bcl2l14, Ercc5, Eid2b, Scly, Gfm1, Mprip, Secisbp2, Tk2, Pigf, Ola1, Fam221a, Mbd6, Dctpp1, Slc61a1, Kif21b, Pink1, Ggt7,
Cdca3, Slc25a4, Nat2, Zfp383, F2rl2, Fam151b, Gpx4, Man2c1, Myef2, Ube2g2, Dusp3, Tysnd1, Cd8a, Creld2, Cpap, Psenen, Cd101, Mettl13, Tigar, Vcpip1, Ssu72, Mvb12b, Fancm, Fbxl19, Anxa11,
Rfc5, Bola2, Cnot9, Ddt, Alkbh8, Sdf2, Map3k4, Adcy3, Hsf1, Morc3, Cyb5b, Gimap1, Osbpl8, Nup54, Ulk4, Recql5, Prr13, Ilf3, Nedd4l, Hemk1, Yju2b, Agfg1, Pigt, Ccdc22, Mphosph10,
Exoc8, Pum3, Zfp12, Tigit, Oxnad1, Sar1b, Sec11a, Anapc15, Cd2ap, Ccar2, Zfp719, Sec11c, Plscr2, Itgb1, Commd9, Lbr, Sppl2b, Map2k6, Qser1, Sat1, Zbtb26, Rassf5, Atf6b, Bag5, Wls,
Eif2s3x, Paxx, Cep350, Tubb2b, Ncbp2as2, Eif2b4, Hps4, Pcmtd1, Spata6, Tmpo, Rab1b, Ankrd54, Hsd11b1, Utp18, Inpp4b, Tsacc, Glipr1, Man1b1, Mvd, Ing5, Slc9a8, Entpd6, 4933430I17Rik, Dpm1, Hivep1,
Bcl2, Ift38, Capza2, Tesmin, Rabgef1, Hspa4, Borcs7, Pus7l, Exoc2, Fbxw17, Nek1, Septin6, Ripor2, Agrp, Manea, Pnpla2, Rps19, Zfp942, Prim1, Wdr5, Lamb3, Hspa13, Alg14, Mrpl22, Abhd15,
Eif4g3, Upb1, Lrrc8c, E2f4, Denr, Arhgap19, Ogg1, Cibar1, Ogdh, Atpaf1, Sgca, Emilin2, Rps27l, Smndc1, Polr1d, Ppp4r1, Hfe, Zfp84, Ccr7, Chmp7, Adprh, Ccdc137, Sidt2, Ribc1, Cdc37,
Rrp12, Ranbp2, Cyb5r4, Cited2, Sem1, Crnkl1, Evl, Dyrk1b, Acaa1a, Rps11, Mgmt, Lmna, Ube4a, Dync1li1, Cacnb3, Rhoq, Men1, Cops7b, Srsf6, Elovl5, Evi2b, Dgkz, Zfp526, Srsf11, Ahctf1,
BB014433, Arhgap10, Wdr83os, Rhbdd2, Ing4, Eps8l2, Ttll13, Alyref2, Hnrnpa2b1, Plcg1, Teddm2, Usp4, Gss, Hsdl1, Ssr2, Ppm1b, Sdf2l1, Zfp747, Top2a, Naa15, Rab40c, Fbxo45, Mettl6, Isg20, Furin,
Pts, Rai1, Tmem70, Ptrh2, Pou4f1, Sbno2, Anxa2, Angel2, Grk2, Atp9b, Slc45a3, Nudt8, Natd1, Tbrg1, Ppp2r1a, Nmd3, Tcf3, Cox5b, Phf21a, Itgb7, Ube2e2, Gm9978, Gbe1, Tmsb10, Ogfrl1,
Ywhae, Dot1l, Unc13a, Slc35b1, Acot7, Ssbp1, Kctd6, Nfkb1, Rap2c, Esco2, Abhd11, Seh1l, Prrg1, Ubl7, Ptcd3, Rock1, Ldhb, Gan, Trp53inp2, Luc7l3, Boll, Inpp5e, Tmem14c, 1110004F10Rik, Tnfrsf13b,
Cdc5l, Flad1, Pds5a, Rps6kb2, Madd, Uchl5, Ddx39b, Ndor1, Them6, Tnrc6b, Spata13, Atxn10, Wdr73, 1810049J17Rik, Rapgef6, Zdhhc21, Herc4, Bbs10, Zc3h12d, Tbl1xr1, Lpp, Klf14, Rybp, Dnajc16, Recql4,
Eif2b5, Zpbp2, Cnot7, Dolk, Hmgcr, Zfp729a, Pgk1, Cdc34, Nr4a2, Mamdc4, Szrd1, Vgf, Prmt3, Pigc, Swsap1, Grb2, Zscan12, Zfp420, Cdkal1, Rrp8, Dap3, Nr6a1, Pde3b, Iah1, Med25,
Bod1, Glmn, Esyt2, Flna, Orc1, Ift52, Mybl2, Acaa2, Cul7, Dntt, Fh1, Cdca8, Tle1, Chmp2a, Triobp, Rbm5, Supt16, Slc38a9, Fchsd1, Trav13-5, Ankle1, Scml4, Prkag2, Hat1, B230217C12Rik,
Tbcd, Rgs9bp, Sec61a1, Rabl3, Aimp1, Lekr1, Mrtfa, Atp5pb, Slc39a8, Irf3, Nudt16l1, Ndufb4, Ghdc, Acap2, Slc2a3, Hsd17b7, Lrrc47, Asrgl1, Arl6ip1, Ptges3, Hars2, Vbp1, Mapre2, Ado, Plekhg5,
Plekha5, Slc39a10, Egln3, Smarce1, Rxra, Vamp4, Cpsf6, Msantd2, Mixl1, Xrra1, Vcan, Trabd, Asap2, Rab5if, Cby1, Bpgm, Il16, Ubqln1, Golga3, Tmem165, Emc2, Dnase1l1, Uap1l1, Ate1, Trmt1l,
Hey2, Rbm18, Osgepl1, Reep3, Pigs, Ppip5k2, Mmgt2, Cib1, Fdft1, Ube2z, Gnai3, Tmem131l, Lrrc1, Eeig2, Ovca2, Mcm10, Ccdc25, Tmem64, Fbxo7, Arid3b, Asl, Chp1, Rpgrip1l, Trappc9, Slc25a20,
Mtif2, Becn1, Ankrd55, Atm, Cdk10, Rpl35a, Grap, Zfp790, Agfg2, Zfp26, Rcn1, Mrpl9, Polm, Chfr, Pex11b, Dynll1, Cab39l, Stam2, Hspa2, Arf3, Galnt2, Flvcr1, Apbb1ip, Rbm6, Ube2m,
Anapc16, Runx3, Prep, Ptk2b, Numbl, Bccip, Mtmr4, Qrsl1, Nipal1, Rfng, Eif2a, Rbm26, Ube2q2, Dstn, Pccb, Sfmbt1, Commd8, Sil1, Rac2, Rexo2, Fundc2, Mtln, Trim23, Fry, Atp5f1c,
Slc35g1, Ighmbp2, Kars1, Rgs19, Pcyox1, Pus1, Prss16, Slc11a2, Shoc2, Trim44, Bend4, Spag4, Rnaseh2c, C1qbp, Qars1, Mpp7, Zdhhc16, Pphln1, Orc5, Synj2bp, Snx16, Cnot2, Fbxw11, Gtf3c2, Rfx1,
St3gal6, Usp15, Slc3a2, Tbc1d31, Tnfsf14, Vma12, Taf6, Plod3, Rnf220, Mapkap1, Atf6, Vps13d, Dennd10, Dclre1b, Acap3, Recql, Mbtps2, Cstf2, Neurl2, Ccdc138, Scaf8, Nudt17, Iqgap1, Nop2, Ep400,
Zfp276, Msn, Gtpbp1, Samd1, Zfp664, Gtf2e1, Qsox1, Bzw2, Tsg101, Nt5m, Bcdin3d, Ddx20, Abcf3, Zc3h14, Chmp2b, Hlx, Mfap1b, Ywhab, Tgs1, Pxk, Kmt2b, Zfp663, Prcp, Psma6, Pars2,
Ilrun, Tmem186, Brd7, Arhgap27, Tnfsf8, Npc1, Vps45, Mrpl2, Abhd10, Mlx, Bacc1, Pear1, Csrnp3, Nherf1, Bet1l, Tmem258, Grpel2, Tmem87a, Ap3d1, Rnf34, Plagl2, Supt3, Ppp1r35, Cln8, Fpgt,
Sgk3, Cers2, Eif3b, Ppil4, Slc35b2, Ttc19, Cdan1, Efcab7, Zfp207, Birc3, Rer1, Crat, A730061H03Rik, Foxo1, Prpf18, Alg8, 4833439L19Rik, Nfx1, Gstt2, Scfd1, Ccdc88c, Zfp280d, Setd2, Abraxas2, Vopp1,
Zfand2a, Nusap1, Ndufa3, Rfwd3, Cfap300, Pals2, Aco2, Stard4, Rab22a, Pip4k2b, Pak2, Spout1, Kdm5c, Rbm27, Ufd1, Fkbp2, Ciapin1, Mmp9, Lig1, Fdx2, Zc3h8, Ccni, Tmod3, Arpc2, Sppl3,
Kcnip2, Mob2, Actb, Zfp213, Eif2ak3, Prpf31, H2az1, Mims1, Elp2, Ston1, Map3k7, Fam120a, Chd1, Sp1, Rpusd2, Eif4e, Hmgb2, Lmf2, Ptk2, Irf2bp1, Mgst3, Fam111a, Epn1, Jade3, Fryl,
Zfyve28, Mib1, Nmt1, Rala, Gng7, Mob3b, Mtbp, Gtf3c4, Ddhd2, Acvr1c, Ptprf, Spink2, Ccdc69, Atp5mc1, Rad23b, Tctn1, Parvg, Glmp, Styx, Ap3b1, Eef1d, Ext2, Rpl39, Sod1, Zfp101,
Rgl1, Tmbim4, Bcl2l1, Utp6, Slc37a1, Trim46, Parp6, Gmcl1, Troap, Fdps, Camkmt, Elmod3, Ccdc66, Npl, Hinfp, Tomm20, Atrnl1, Tnip1, Stx8, Lrig1, Nemp1, Acot13, Baz2b, Spg11, Azi2,
Mamstr, Antxr2, Skap2, Mthfd1, Fchsd2, Uqcc4, Trip13, Zfp935, Otub1, Tasp1, Lemd2, Scoc, Cyfip2, Hnrnph2, Arrdc4, Abhd6, Tbc1d32, Caskin2, Sik3, Map3k3, Zfp687, Bend5, Cyb5rl, Rab33b, Usp1,
Zfp940, Tcf7, Ssbp2, Cfap46, Stard6, Uba1, Guf1, Mis18bp1, Yif1a, Mon2, Numb, Dipk1a, Prrc1, Lat, Mpi, Mdp1, Brap, Ttc7, Clec16a, Siva1, Ubash3a, Gm28051, Ighv1-12, Timm44, Fgfr1op2,
Ascc1, Rxylt1, Heatr1, Srp68, Cpeb3, Ldlrad3, Zhx2, Nsun5, Mmp17, Hmgcl, Jmjd8, Src, Ddx3x, Kbtbd11, Smox, Atp6ap1, Wdfy2, Cbx6, Rdm1, Sergef, Ncbp3, Romo1, Rad1, Zfp553, Msgn1,
Wdsub1, Lbh, Czib, Pigm, Cwc27, Kdelr1, Srebf1, Cep76, Luc7l, Anxa4, Rmnd1, Pan3, Atp8b4, Gen1, Chrac1, Atp11a, C130050O18Rik, Mcm6, Tmf1, Zfp597, Mtg1, H3c2, Pnp, Gtf2a1, Socs5,
Zfp458, Trbv31, Tmem116, Ppargc1b, Kdm1a, Arl14ep, Cyba, Nol6, H2ac23, Dok2, Heca, Naa30, Tfdp1, Tvp23b, Dram2, Atp6v1e1, Smim8, Prkar1a, Sf3b4, Rhog, Ube2v2, Ugdh, Invs, Ggps1, Ptp4a2,
Slc35a3, N4bp2l2, Pik3cb, Zfp169, 4930503L19Rik, Ccnk, Rinl, Homer1, Haghl, Plekhg2, Osgep, Gm9903, Spata17, Ddx39a, Bak1, Khdrbs1, Tmem140, Polg, Ccnd1, Sipa1l3, Adam17, Rdh5, Plcb2, Taf1d, Slc2a6,
Tns3, Gemin7, Cul1, Eef2, Apoh, Gadd45b, Dicer1, Zfp507, Dtwd2, Wdcp, Wasf1, Trim21, Arf6, Acer3, Med26, Donson, Zzef1, Was, Pcyt2, Rbm4, Zeb1, Mvk, Sfxn1, Gne, Tnip2,
Cnot1, Prima1, Dusp28, Rmi1, Tob1, Nelfa, Yeats4, Trdmt1, Eif1ax, Det1, Elmo3, Rce1, Mtmr10, Ankrd60, Klf5, Etf1, Mdn1, Atg4b, Desi2, Galt, Ints6l, Ikbke, Nudt16, Ggt1, Zmym2,
Pten, Dnal1, Nacc1, Plekhj1, Vps4b, Slc25a3, Wwox, Lmbrd1, Lactb2, Leprot, Ddx19a, Kdg4, Ubxn11, Hddc2, Pacsin2, Zfp827, Rc3h1, Prkcz, Lipa, Taok3, Pgm2, Capns1, Rassf7, Fa2h, Srek1ip1,
Ccdc107, Copg2, Srsf9, Pes1, Tspyl1, Dhx35, Atg16l1, Smim30, Scaf11, Ubr4, Tspan13, Emc1, Slc68a1, Tirap, Las1l, Hs6st1, Atp2b1, Timm10, Pithd1, Zfp784, Ifngr2, Zfp563, Canx, Fam8a1, Farsa,
Lpxn, Slc25a36, Pde11a, Smc2, Acsl4, Ldlrad4, Wrap53, Rps6ka3, Tmem223, Ssbp3, Cmpk1, Ergic3, Gm21974, Psip1, Ywhag, Ctcf, Phf20, Icos, Usp28, Cd24a, Morc2a, Spa17, Bad, Dtx2, Gpatch3,
Rcbtb2, Arc, Dcun1d1, Il12rb2, Scamp5, Nup85, Coa6, Senp8, Slc25a35, Camk2d, Scamp2, Zfp692, Rbm7, Polr3g, Xpc, Zfp974, Alkbh7, Abhd14b, Akt3, Anapc13, Nfyc, Gtpbp4, Cyb561a3, Mitd1, Dhx37,
Cnbp, Zfp69, Ptp4a3, Dctn3, Armc10, Nol8, Plekhm3, Amd1, Gid4, Cenpt, Tmem41a, Arfgef2, Gm26920, Rrp15, Oaz2, Naa25, Def8, Sec22c, Ankrd40, Hgh1, Emilin1, Slc16a1, Snrnp48, Pde8a, Clasrp,
Exosc7, Fzd2, Ccin, Mrps25, Rfx5, Alg2, Tecr, Dnajc19, Uimc1, Hyls1, Samm50, Rps29, Stra6, Taf1a, Myl4, Xpo4, Mapkapk3, AY074887, Rad54l, Snrpf, Drc10, Gm42688, Nup210, Sacs, Tpm1,
Fhip2a, Spsb3, Jade1, Bms1, Baz2a, Arrdc3, Mex3b, Gtf2h3, Stat6, Septin11, Ints1, Sema4a, Arnt, Trim65, Pelp1, Ada, Cpm, Airim, Idi1, Bag4, Ddx27, Mrpl30, Dlst, BC049762, Psmd4,
Itgb2, Snip1, Dhx34, Fbxl4, Zfp398, Traj6, Zfp655, Fbxl13, Slc25a17, Smarca4, Mad2l1, Ptdss2, Gxylt1, Camkk2, Tmem168, Mtmr12, Etv3, Vti1a, Blm, Lyzl4, Orc4, Ndufc2, Aamp, Usp39, Apobec3,
Wars1, Parvb, Lpar6, Sf3a3, Cyb561d2, Rps21, Axin1, Plgrkt, Tpk1, Aebp2, Oga, Faap100, Ndufa11, Rpl18, Arih2, Sertad2, Usp24, Nsun3, Ndufa10, Taldo1, Dusp19, Nufip2, Ttc38, Pias4, Hpf1,
Milr1, Ddias, Rccd1, Psmc6, Art2b, Rhot2, Hspa14, Maml3, Anxa5, Actl6a, Sf3b1, Ykt6, Tigd2, Atrn, Myo1c, Slc35d1, Dnttip2, Ecd, Klhdc10, Ndufaf3, Gtf2ird1, Rilpl2, Elf2, Tbpl1, Parl,
Traf5, Cxcr5, Rcsd1, Trpm4, Myl6b, Rapgef2, Cybc1, Snrnp27, Znhit2, Tfb2m, Slc4a7, Xaf1, Acsl5, Spaca6, Pdss1, Ctnnd1, Snx3, Rasa4, Coro2b, Trappc13, Syncrip, Gnb1, Mavs, Erp44, Mef2c,
Dcaf10, Taf15, Whamm, H4c1, Sema4f, Ctsl, Ppp1r2, Vcf2, Kdm3a, Nup43, Ccs, Rc3h2, Smc5, Chpf2, Strip2, Cdyl, Cpsf4, Trappc3, Fam187b, Pramel12, Ash1l, Prpf19, Gnptg, Rfx2, Oaz1,
Cwf19l2, Srp19, Syngr1, Smim14, Cct8, Ogdhl, Dph6, Ect2, Lrrc20, Gstk1, Hnrnpll, Camsap2, Sys1, Kctd3, Slain2, Zfp358, Cdip1, Ncf1, Gstz1, Ran, Gpatch11, Fam174a, Tln1, Cdk16, Xtbd1,
Qtrt2, Kif3b, Ercc2, Evi5, Tmem126a, Galns, Gngt2, Snx2, Ntan1, Glcci1, Pla2g12a, Gm21992, Sec61g, Slc35f6, Josd1, Dtnb, Nmnat3, Nprl3, Cwc15, Zfp322a, Brd9, Jarid2, Cyb561d1, Kifc1, Fbxw9,
Ipo5, Gpr183, Txnrd3, Zfyve26, Eef1akmt4, Diablo, Il34, Rngtt, Slc1a4, Kit, Tatdn1, Rab11fip3, Cipc, Zfp446, Serac1, Clpx, Ndc80, Mthfd2l, Xxylt1, Oip5, Samd3, Fam167a, Lmbr1l, Trbj2-7, Oas1c,
Lpin1, Wbp1, Zfp467, Lin52, Slc16a5, Dnajc12, Zfp617, Sec63, Bmp2k, Cry1, Mtif3, Sike1, Nsd2, Gde1, H1f2, Trp53, Bmal1, Actr1b, Pkn1, Tspan3, Herpud2, Thap1, Akap8, Slc10a7, Blmh,
Cggbp1, Smurf1, Rab29, Zbtb22, Cdk5rap2, Cops6, Heatr5a, Zfp691, Fndc8, Dennd6b, Tent5b, Gins4, Rad51c, Gdpgp1, Phpt1, Dctn1, Slc66a2, Dcaf5, Capn1, Mxd1, Slc17a8, Slc10a3, Fkbp8, Nob1, P4hb,
Ubxn4, Zfp64, Naf1, Synrg, Rnf8, Kbtbd8, Fmnl2, Rtn3, Bmi1, Slc1a5, Arel1, Batf, Ythdf1, Sh3bp5l, Fbxo31, Nmt2, Dync1h1, Clec2i, Ptpdc1, Ccnl2, Ift70b, Terf2, Tmem268, Zfp266, Guk1,
Tsc22d1, Med11, Lcmt2, Zfp90, Atp9a, Shmt1, Tstd2, Cdc37l1, Gale, Ppp2r5e, Prelid2, Brf1, Adgrg1, Srr, Rpl37a, Hibadh, Ssr1, Oxsr1, Khdc4, Pard6b, Gm20715, Nop9, Ap1b1, Apmap, Phkg2,
Mbtd1, Dnajc21, Zfp523, Cuta, Orc2, Plekhh1, Gapdh, Mtdh, Hdac8, Sar1a, Rras, Etv4, Frmd6, Lnx2, Acyp2, Eif5, Sf3a1, Ccdc47, Ggh, Rpl11, Timp2, Zgrf1, Rad9a, Zfand5, Hells,
Mob1a, Ddx47, Cdc14a, Map4k5, Iffo2, AB124611, Mocs1, Tarbp2, Kiz, Mex3a, Kif26a, Ubr7, Sptbn4, Eef1g, Ccdc77, Nmbr, Myo5a, Lamtor1, Mindy1, Rbm15, Izumo4, Tmem9b, Peak1, Tipin, Caprin1,
Frmd8, Ndc1, Cox7a2l, Slc7a6os, Lamp1, Urgcp, Smdt1, Ccdc181, Hltf, Tmppe, Zfyve16, Kdm4c, Pnpla8, Aldh3a2, Cetn3, Mplkip, Atosb, Serpinb6b, Tec, Dimt1, Ddx46, Snx12, Jak2, Psd3, Engase,
Slc20a1, Pqbp1, Eif5a2, Ccdc88b, Errfi1, Alg11, Tor2a, Xkr8, Slc7a5, Phf5a, Il1r2, Cse1l, Svbp, Npm3, Malsu1, H2az2, Rpain, Sh3kbp1, Exosc4, Nfat5, Zfp868, Mllt3, Mob4, Zfp39, Asxl2,
Golga5, Card19, Cpne3, Zfp746, Arfgef1, Gprasp2, Dbi, Trmt61a, Smarcd2, Zfp810, Prr14, Spred1, Cdk5r1, Myo18a, Gm9776, Ddx50, Cenatac, Zfas1, Taf4, Usp32, Gga3, Mrps18a, 3110001I22Rik, Ptov1, Cyhr1,
Hmg20b, Igbp1, Bora, Ebf1, Capzb, Ccm2, Zkscan3, Fbh1, Mov10, Spopl, Nacc2, Prr3, Trib1, Kank2, Mrpl20, Akr1a1, Set, Tmem217, Csde1, Vps72, Ferry3, Irag2, Ift25, U2af1, Chchd5,
Umad1, Dctn5, Exd1, Acy1, Tma16, C8g, Ppp3cb, Papss1, Ywhaz, Slc48a1, Pigk, Zmiz1, Cenpq, Rtcb, Vhl, Nuf2, Usp30, Zfp688, Eif4b, Rex1bd, Ptp4a1, Cdc20b, Micu2, Btf3, Caml,
Mapk12, Katnb1, Nelfe, Slc31a1, Zfp638, Cmc2, Crkl, Gm27029, Pigu, Fam149b, Arhgef19, Cdc42ep3, Chsy1, Abcf2, Mettl5, Rbl2, Kri1, Map2k7, Cdc26, Yy2, Cdk20, Xntrpc, Tmem161a, Arl4c, Polr1g,
Ddx17, Fxyd5, Rpn1, Supv3l1, Sord, Sumo1, 1810062G17Rik, Cdc25c, Acsl1, Ccdc134, Arl1, Gm28053, Hrob, Ndufs6, Cherp, Cep295, Ctnnb1, Ssbp4, Arhgef28, Eif4enif1, Gfus, Alg10, Adck2, Mtres1, Ntf5,
Tbccd1, Zc3h10, Atp2b4, Hdhd2, Dnm1, B4galnt1, Eef2k, Snrpa1, Tlcd2, Pdcl3, Cnpy3, Atp8a1, Naa12, Eme2, Coro7, Eogt, Atp5mc2, Socs3, Cdk5rap3, Erlin2, Gm5464, Setdb2, Morn3, Trpm8, Homer3,
Coq2, Adprs, Senp2, Vcf1, Abhd18, Nek9, Zfp438, Rdh12, Mrpl52, Eif3j1, Mrps31, Cep192, Rps17, Stx11, Ubn2, Baz1b, Lag3, Tmem50a, Kptn, Spata20, Sod2, Knstrn, Arf1, Acadm, Gpd2,
Rab24, Pde4a, Dnaja3, Stradb, Gfi1b, Brox, Ppp2r3a, Abhd4, Pcnx1, Rnf6, Tdp2, Pilrb2, Eny2, Runx2, Kdm8, Snapc5, Aatk, Klhdc9, Smg1, Ntng2, Tpd52l2, Mtrf1l, Ppfia1, Arid2, Arhgef4,
Kansl2, Zfp146, Kdm4b, Orai2, Wasl, Ankrd9, Timm10b, Sema6a, Ggnbp1, Ccsap, Lrwd1, Ap5s1, Foxn2, Sars2, Rab37, Mrpl45, Dhrs7b, Pmepa1, Ptpn22, Ranbp9, Bub1b, Zrsr2-ps1, Bola3, Fxr1, Haus6,
Idua, Dennd6a, Ankrd44, Plekho2, Foxn3, Gstm4, Coa8, Hsp90b1, Cgas, L2hgdh, Nup88, Mgat4b, Bcat2, Rapgef3, Trmt10a, Cmtm6, Pigyl, Spag7, Mtr, Actr6, Nsmce2, Satb1, Hif1an, Stk11ip, Cacna1g,
Ccdc38, Txlnb, Glul, Trmt10b, Scp2, Abhd14a, Hagh, P4ha2, Mettl28, Zkscan6, Vcpkmt, Prkdc, Tmem167, Rbm4b, Psmd6, Smarca5, Nop14, Piezo1, Zfp408, Psmc5, Pola1, Mrpl28, Csgalnact1, Slc46a3, Lrrc14,
Ube2t, Aph1c, Snrpc, Wiz, Dhx29, Mrpl58, Map9, Stim2, Rlf, Kbtbd4, Prkaca, Rit1, Pan2, Mtch1, Suv39h1, Siral2, Dnajb6, Klhdc8b, Tm6sf2, Rab32, E2f3, Alg12, Zcchc12, Or12j3, Camta1,
Acp2, Mrgpre, Pbx3, Zfp963, Kat6a, Mea1, Dennd11, Slx1b, Usp42, Pik3r2, Ddx10, Ash2l, Bap1, Eef1a1, Ifnar1, Uxs1, Bloc1s4, Nupr2, Idh3g, Eps15l1, Smad2, Napa, Rab3gap1, Dhrs11, Vps37c,
Suclg1, Zbtb20, Gla, Ttll5, Tmtc4, Bbip1, Pde10a, Trim12c, Huwe1, Gpam, Arl16, Mns1, Opa1, Abcc10, Dock8, Cenpu, Rps2, Tspan17, Ppm1k, Kin, Mnt, Rrm2b, Msh6, Psmd3, Zfp11,
Polr2a, Ruvbl1, Vps13b, Aldh4a1, Aldh7a1, Kifbp, Atp6v1a, Cxcr6, Tmem63a, Abhd17b, Rpl32, Six1, Fam13b, Hspbap1, Raly, Bicdl1, Etv5, Mrpl27, Tada3, Mxd4, Fam204a, Nolc1, Foxd2, Otud4, Tmed3,
Gm28778, Cxcr4, Tbcel, Inhca, Gse1, Rps27a, Gdpd5, Exosc2, Usp8, Cdca2, Pnpla6, Zfp933, Srsf4, Myl10, Sell, Armh3, Tbc1d17, Mrps33, Rif1, Pkd1, Tbp, Cntnap2, Knl1, Oxld1, Aurkaip1,
Acsf3, Lipe, Fkbp1a, Gbp4, Cobl, Wrnip1, Lap3, Trit1, Yy1, Slc25a42, Fkbpl, Alms1, Clcn6, Fhit, Rnasel, Ndufs3, Pfn2, Atg16l2, Ube2g1, Krit1, Stt3b, Rab12, Chd8, Fam120b, Bscl2,
Traf1, Tars2, Tbc1d7, Srrm1, Dnajc14, Aqp11, Lcp2, Mto1, Nucb1, Larp7, Atxn1, Rasa3, Cep170, Cptp, Pycr3, Bcas2, Ap1m1, Acyp1, Tpcn2, Lrrc8b, Dsn1, Eif4ebp2, Fancc, Skp1, Zfp950,
Ivd, Mgat2, Cox19, Ciao1, Smtn, Bach2, Acp5, Rcor2, Insr, Ptprc, Phb1, Faap24, Chmp5, Ccdc59, Pik3cd, Ppp1r14b, Irf9, Dclre1a, Mtpn, Zranb1, Fbxo9, Traip, Adss2, Ticrr, Npff,
Gm5617, Erbin, Traf4, N4bp2, Rusc1, Taf6l, Kpnb1, Copz1, Cops3, Cog4, Rbm42, Slc39a9, Kdm4d, Ano8, Vps18, Cacul1, Gm43302, Cfap97, Bax, Syngr4, Utp23, Tbc1d9b, Zranb3, Parp9, Pcsk7,
Borcs5, Dnajc7, Ints5, Pim2, Scrn2, Vars2, Vps53, Pcgf1, Rad51b, Tomm7, Abcc1, Spo11, Wdtc1, Stard9, Nlgn2, Ska2, Cct5, Lsm11, Irak4, Rpe, Vamp2, St6gal1, Zfp707, Git2, Smc6,
Wdr59, Pbdc1, Capn15, Sltm, Fam227a, Hes1, Ss18l2, C2cd2, Sec23a, Eaf2, Baz1a, Atl2, Prkn, Kif20b, Rad51d, Kctd18, Fam90a1b, Coa3, Chchd4, Ddx24, Ppm1j, Hmox2, Anapc7, Suz12, Kctd9,
Anapc10, Dsel, Tpgs1, Thoc2, Mcm2, Adnp, Far1, Gnpda1, Ptbp3, Coq4, Tnfrsf18, Zfp451, Fam168b, Add1, Armcx5, Mmgt1, Fam72a, Camk2g, Tmed2, Dffa, Coasy, Mafg, Mib2, Zcchc24, Eri3,
Fhod1, Gramd4, Hps6, Qng1, Stambp, Sephs1, Lrrfip2, Snx9, Ice2, Mettl17, Zfand1, Hlf, Irak3, Mcoln3, Lat2, Ubxn2a, Otulin, Phgdh, Rab28, Gfer, Ip6k1, Ptpa, Sh3bp4, Abhd17a, Tsc22d2,
Cflar, Gm20695, Cacfd1, Ik, Nsfl1c, B4galt7, Rnf20, Tspan5, Maged2, Crot, Sugp1, Atad2, Nfe2l2, Prdm11, Plekhb1, Elmo2, Clcc1, Sel1l, Marcks, Yae1d1, Zfp58, Ralgapb, Dph1, Nudt13, Syk,
Ccdc71, Abcd1, Dlg1, Lrrc8a, Ttll1, Cdk1, Tet3, Msl2, Ift88, Pfkfb1, Slamf6, Atp5mg, Il7r, Cd82, St8sia1, Lsm1, Ssrp1, Cdk8, Pomt1, Paqr3, Ilf2, Psmd8, Tbc1d8b, Rps27, Sh2b1,
Haus3, Cip2a, Cdk6, Amn1, Dgat2, Rnf216, Chordc1, Dusp4, Trp53inp1, Tmem267, Klf11, Clasp1, Pabpn1l, Cept1, Gm26938, Sirt6, Arhgdib, Phf8, Nim1k, Zfp703, Sp4, Syne3, Cwc22, Nin, Inpp5a,
Ube3b, Foxo6, Naa38, Rwdd3, Gclc, Rrp7a, Jmjd1c, Parp8, Gm11168, Spag5, Rexo1, Ccng2, Ifng, Hnrnpf, Herc3, Iqch, Ranbp10, Phc3, Nprl2, Rab23, R3hdm4, Aaas, Ostm1, Rps5, U2af1l4,
Snx27, Rmnd5a, Myb, Dtnbp1, Sema4b, Atp1b1, Traf2, Elf4, Rheb, Mtmr1, Smn1, Cldnd1, Lhpp, Lyset, Dynlt2b, Csnk1g1, Rtn4ip1, Cfl2, Neb, Mtor, Psme1, Gucd1, Nadsyn1, Afp, Grid2ip,
Ubox5, Erich3, Hint2, Tspan33, Usp22, Rbm8a, Usp3, Fdxacb1, Ddx60, Sh2b3, Ehhadh, Wdr33, Tfrc, Mon1a, Mindy3, Nckap5l, Vsig10, Sarm1, Spmap2l, Erp29, Ppp4c, Cul4b, Ppm1f, Mtmr7, Rpl36,
Stmn1, Traf7, Tecpr2, Ipp, Gm10720, Dcaf7, Orc6, Alkbh2, Banf1, Exoc6b, Pgbd1, Hnrnpd, Zfp143, Tmbim1, Rasl11b, Wsb1, Ftsj3, Add3, Cdc42se2, Atp5me, Ndufb11, Gsk3a, Zfp28, Zfp36, Shisa5,
Wdr3, Qpctl, Commd1, Exoc1, Trnt1, Stard3, Maf1, Ptpre, Cnnm2, Tapbp, Iqce, Thoc7, Brf2, Mettl9, Hexa, Zbp1, Shank1, Hsp90ab1, Bod1l, Zmynd8, Zfp639, Ssb, Rabep2, Mllt1, Mrps35,
Rflnb, Vps16, Il2ra, Stoml1, Ftsj1, Tnpo3, Stx7, Usp18, Ndufs8, Gzf1, Klhl11, Man1a, Cyp4v3, Map3k8, Nsmce4a, Pxn, Ppp1r11, Cfap45, Ints14, Tprg1l, Trio, Wdr47, Rab4b, Cdk11b, Qrfp,
Trrap, Cspp1, Rnf182, Zbed6, Calm1, Raver1, Serinc3, Golgb1, Gpr180, Phf23, Tmbim6, Adipor2, Gpatch1, Stpg1, Ptpru, Slc25a32, Mrpl37, Eif2b1, Armc9, Islr2, Cul4a, Rsrc2, Smok2a, Gpn2, Commd3,
Extl1, Reps1, Ipo8, Limd1, Chek1, Gtf2ird2, Gtf2a2, Nae1, Asb7, Sepsecs, Cbx5, Strip1, Lime1, Nrros, Hdhd5, Sos2, Dram1, Slc25a46, Nipsnap2, Hsd17b10, Ltc4s, Macroh2a1, Aven, Ankrd46, Whr1,
Rnf214, Zcchc4, Cyp2u1, Ly75, S100a2, Dock10, Strn3, Rap1gds1, Cenpo, Agps, A830005F24Rik, Use1, Zbtb38, Cnbd2, Cnot6, Ube2d3, Dyrk2, Mcoln1, Kif22, Cdk5rap1, Dhdds, Pcf11, Zcwpw1, Mocs3, Paqr4,
Fbxo34, Osbpl5, Gpd1l, Zfp799, Prelid3a, Mospd1, Reep6, Dctd, Txnl1, Vapb, Med13l, S100a3, Alkbh1, Stxbp1, Txnip, Virma, Gbp9, Dcaf4, Ccdc78, Sap30l, Zbtb3, Urod, Zbtb14, 2610021A01Rik, Dhrs9,
Mapk8ip2, Klhl28, Rcc1, Noazfp, Cramp1, Atpaf2, Efr3a, Paip2b, Rasgrp2, Trim36, Aff1, Vrk2, Rpl17, BC024978, Drc4, Lgr6, Atf4, Spry2, Rab11a, Myo6, Elof1, Focad, Rcor1, Magoh, Nek8,
Tpm3, Ddrgk1, Tmem147, Zfp871, Atp6v0d1, Polb, Sf1, Epsti1, Pym1, Nit1, Trappc2, Kmt2d, Bri3, Tmem123, Zscan20, Aars2, Nudt3, Rnf115, Gosr2, Spmip7, Tsga10, Mcoln2, Casp3, Cacybp, Reep4,
Ttc21b, Nedd8, Pgam5, Chchd7, Esrra, Eml4, Malt1, Dusp5, Spart, Fam120c, Rpp30, Gdf9, H2-T22, Atrip, Ankrd13c, Fosb, Cgrrf1, Clcn7, Jak3, Tmem160, Pggt1b, Ruvbl2, Emid1, Ndufaf1, Selenoo,
Rbak, Plekha7, Helz, Tspoap1, Map4k2, Cox5a, Msl3, Esrp2, Atp2a3, Sptan1, H2ac12, Pih1d1, Gm10964, Nagk, Gimap5, Spdye4b, Zfp51, Pycr1, Mlycd, Taf7, Tgfbr1, Ccser2, Itgb3, Zfp524, Gm10644,
Cab39, Snx5, Tnfaip3, Smim10l1, Zfp68, Slc34a3, Plk1, Zfp954, Btla, Znhit3, Podnl1, Rag2, Zfp608, Ccp110, Slc16a10, Zfp953, Rplp0, Znrf1, Dstyk, Rmc1, Selenow, Nfkbiz, Fdxr, Plbd2, Cfap210,
Cpsf7, Dnaaf1, Maea, Slc23a2, Zfp668, C1d, Pxylp1, Ska3, Slc2a8, Ncaph2, Dmtf1, Axin2, H1f4, Stk24, Pou2f1, Phb2, Qtman, Orc3, Cenpc1, Serp1, Ulbp1, Rps7, Rps23, Katnip, Timm13,
Dynlt5, Zfp609, Fam220a, Immp2l, Daglb, Mphosph6, Pate2, Cep63, Larp1b, Tmub2, Nrdc, Cebpd, Dync1i2, Rab3il1, Mrpl32, Pprc1, Crcp, Aatf, Osbp2, Stoml2, Ube2j1, Gcdh, Auh, Ctsa, Phlda1,
Ripk3, Lrrc3c, Dnaaf19, Fadd, Mob1b, Cenpe, Sik2, Mia2, Ripk2, Rubcn, Ccdc90b, Mbd3, Slx4ip, Arfgap3, Tmem108, Cenpi, Rsph3b, Hmox1, U2af2, Zpr1, Ift80, Unc13d, Pla2g15, Bub1, Zfp568,
Arhgap35, Atraid, H2ac20, Vps26c, Ccdc73, Ptpn12, Pdp1, Ckap5, Rps3a1, Arhgap1, Trim45, Tsc2, Mtnd2, Shld1, Rpl7, Mideas, Stk17b, Fktn, Cyth4, Zfp850, Gabpb1, Med31, Cdc27, Prkci, Cetn4,
Trmt1, Dnmt3a, Epb41, H2aj, Snx21, Cirbp, Scyl3, Kansl1, Mtmr3, Ppib, Ddx42, Ggnbp2, Catsper2, H2ac8, Ap4e1, Nip7, Mgrn1, Rpap1, Hdgf, Pnrc1, Lrrc23, Adcy7, Naa40, Mrpl16, Smc3,
Pet100, Cryz, Pramel7, Efcab14, Usp12, Rab5b, Cd2, Scn5a, Pds5b, Ppp1r21, Brca1, Zfp874a, Prkcq, Tmem86a, Klhl20, Chchd3, Kmt5c, Chd2, Cops2, Snrpa, Rgs14, Fbxo8, Trim11, Pxmp2, Pex7,
Tent4b, Pigq, Ttbk2, A330017A19Rik, Cfap298, Ehbp1, Rnf157, Rplp2, Hist1h2ap, Cdc42bpb, Cep41, Mrpl44, Zfp696, Tox4, Agtrap, Ewsr1, Nfatc2ip, Cuedc1, Riox1, Klhl25, Mfsd6, G3bp1, Tmem234, Gramd1a, Xrcc6,
Nabp2, Mex3c, Aggf1, Fam162a, Aqp9, Faim, Polr3a, Mbtps1, Riok2, Slc16a13, Stk3, Fbxo11, Lzts3, Rabl6, Shprh, Kxd1, Jak1, Crk, Mipol1, Slc25a45, Lsm10, Ldb1, Wdr6, Mblac1, Ass1,
Gnas, Ppp1r3f, Cd37, Pdgfa, Mrpl50, Ccnd2, Stxbp5, Klhl3, Trmt6, Pdlim1, Zfp712, Fads2, Psma4, Hook1, Gm10382, Nipbl, Chid1, Rab2b, Gfm2, Pacrg, Zfp777, Mknk1, Pygo2, Dipk2a, Atxn7l2
